Organism: Homo sapiens
Source: Enrichr library Cancer Cell Line Encyclopedia
Set type: genes highly expressed in a cancer cell line relative to other lines
Resource: https://portals.broadinstitute.org/ccle/home

Genes (435):
TMEM255A, RGS5, LMO1, RNF150, TSPAN7, C2orf68, LOC100507194, USP37, TMEM132C, SMIM8, ACVRL1, FBLL1, MFAP3, ZNF821, FLJ35024, DLGAP2, KCMF1, GSC, CRMP1, CCDC171, WDR17, PLPPR4, FIGN, PAK5, LOC170425,
FAM13C, TTC9B, RASL10B, ELAVL1, LOC100507246, ZNF536, RBFOX3, DBH, LAMB2P1, NUDT10, EPHA7, WDR86, ADAMTS17, TLCD3B, VIP, KIF5C, SLC10A4, BOLA3-DT, GRID1, CPXM1, SUPT7L, ZNF786, GATA2, UBXN1, NEFM,
SVOP, RUNDC3A, GTF3C3, MAST1, MEIS3, REEP2, LRRTM1, PCDHB3, FLJ45983, ZFHX2, KCTD16, CERK, GKAP1, MAPT, CALY, RHBG, LOC401317, LOC728052, GFRA2, DHRS2, QRICH2, MAB21L1, FABP6, ROBO2, PHOX2A,
GNAO1, SRCIN1, RPH3A, JPH3, STH, LINC01963, NNAT, ELAVL4, TFAP2B, CNKSR2, IQCN, PRPH, COL6A6, FAM66C, LOC157627, ELAVL3, SLITRK1, JPH4, LY6S-AS1, UCN, ZNF599, CHRM2, DPP6, FGL1, TMEM151B,
ZNF235, DPYSL4, ATP6V1G2, ZDHHC15, RIMBP2, ZBTB6, LHFPL4, SYN2, MIR99AHG, CTCFL, CLIP3, PRIMA1, PTCHD1, RAB3C, MEIS1, TEX22, ACTL6B, UNC5C, KIDINS220, TMEM108, TAFA5, LOC100128239, DUSP8, HAND1, KIF26A,
LOC100506343, KCNN2, SYNPO2, ABCC8, LRBA, NELL1, ATP1A3, DOC2A, PURG, LOC100507265, EML5, CNTN4, ADAMTS19, GRIA4, TOMM20, GRIN3A, EBF3, LINC02210, EBF4, NCAN, UNK, NKAIN1, SEPTIN3, LOC100507580, MAB21L2,
COLQ, CABP1, ADCYAP1, LOC339290, RNF157, SCN5A, HLF, SLC4A8, LOC100506419, ENPP2, PHOX2B, ATCAY, TEX19, ST13, SAMD14, P2RX3, PIANP, AACSP1, HTR1E, ASTN1, LOC100507278, ADCYAP1R1, NOS1, CHGA, DGKI,
LOC158696, LOC100128288, SYT4, GALNT17, ZKSCAN2, AP3B2, LOC100506331, VANGL2, DRD4, YPEL4, RAB9B, PCDHB10, TLX3, KANSL1, CCDC136, SLC6A2, SYN1, TLK2, PRCD, LRRC55, SLC1A2, IGLON5, CRH, DCHS1, MEX3A,
GRIP1, LRRN3, NRXN2, NSG1, UNC5A, TMEM130, HNRNPA3, CTNNA2, TTBK1, NTRK3, TLX2, CCDC177, FAIM2, EYA4, DRP2, RAPGEF4, TAC3, CHRM1, FEV, SGIP1, GNG3, GRM8, CALCB, C1orf21, RGS4,
SLC35F1, SHD, TBX2, TRO, TRIM67, VESTAR, PLEKHM3, C14orf132, LOC100506995, FOXR2, PTPRN, AAK1, SST, DDX1, SLC17A8, TCEAL7, ISL1, ATP7A, LRRTM2, SCN3B, ADGRB3, ATRNL1, DUSP26, OLFM3, KCNC1,
HOXD3, LOC645722, CDK5R2, ASIC4, RBM20, KCNT2, LOC285878, ACVR2B, FRZB, GPR85, NMNAT2, ST8SIA3, NAALAD2, GRIA3, GDAP1L1, ZDHHC22, APBB1, HOXD9, UNC80, STMN2, NEFH, LOC100507257, KRABD2, SLC18A3, MEG3,
TET3, MAPK8IP2, ZNF814, CHRNB4, TMEM119, H3-3B, ICA1, CPEB3, UNC79, CEP68, VN1R1, ACHE, GPR173, HOXD8, KIF26B, CUL3, SULT1C4, ENOX1, AMER3, SLC8A2, ZNF491, PCDH8, ZNF781, PLPPR5, FAM131B,
NSG2, TMEM35A, LOC100379224, PPM1D, ABCA12, STMN4, ZNF594, CRYBB2, DCLK3, GALR1, KCNB1, CADPS, RNF112, LOC100507433, TIGD6, CAMKV, GAL3ST3, MARCHF11, SEMA5B, RFPL1S, ST6GALNAC3, CACNG4, MC4R, PHYHIPL, GPRIN1,
NTNG1, ZNF142, AMH, LOC100505533, ZNF804A, NRSN1, TRAM1L1, LOC100652954, KIAA1549, HAND2-AS1, NPY2R, ZNF780B, CFAP95, HFM1, MYT1, VIPR2, RIIAD1, GPRASP3, RIMS3, SCAMP5, PDE2A, INSC, PCDHB13, MIAT, TMEM169,
ADGRL3, LOC401176, CHRNA3, FLJ37201, ARK2C, ZNF691, HNRNPU, PHF21B, MYCNOS, ARHGAP36, FAM124A, NDST3, LRRC7, CACNA1B, LOC100506783, CHGB, PAXBP1-AS1, IL11RA, GABRB3, MYCN, SHC2, TMOD1, LRRC4B, PCGF1, CTNND2,
SULT4A1, ASCL1, PLPPR3, TNRC6C, MPP2, BSN, SCG3, LOC100505483, NELL2, MYT1L, FAXC, WDCP, RBFOX1, SPSB4, KCNJ8, LINC00487, LIX1, ARF2P, FAM163A, CNTFR, PRRT2, PCYT1B, APBA1, GRIA2, EYA1,
LOC100505760, GPR22, ELAVL2, CDH18, SORCS1, TMEM196, SLC7A14, MGC16275, LOC100507575, ALK, FNDC5, SNAP91, GAREM2, CLASP2, BPTF, RP1-177G6.2, CNTNAP2, HAND2, NACAD, C15orf62, CCDC40, RCOR2, MEX3B, CUX2, DPYSL5,
TMEM121B, GAP43, RET, NEXMIF, RAI2, ATP2B3, SOX11, TMEM198, RUNDC3B, RTN1

Gene list: CHP126 AUTONOMIC GANGLIA
